# testis (part 3 of 4)

Organism: Sus scrofa
Source: TISSUES (Jensen lab), experiments channel; confidence from 1 to 5
Aspect: BrendaTissueOBO

A typically paired male reproductive gland that produces sperm and that in most mammals is contained within the scrotum at sexual maturity.

Genes annotated directly: confidence 2, Array | confidence 1, FAANG, continued:
SNX27 ERCC3 COL3A1 KDM2A BMPR1A EI24 DNAH12 PRPF8 PLAC9 CIC VAPA PTPN11 ERC1 UBE2K DDIT3 TIMP3 MARF1 BTAF1 ANKRD12 WSB1 NCOA3 HECTD1 GRN WWOX NARS1
TC2N EXOC1 RCOR1 DAB2 SYTL2 INPP5K BABAM2 GORASP1 ANAPC4 PLAT MRPL48 CNIH4 F1SCQ0_PIG STIL KIDINS220 MINDY1 RSPRY1 SUPT7L LDB1 YWHAH RAPGEF1 STIM1 RUFY2 EFTUD2 CHD8
CSTF3 PES1 CLSTN1 PBX1 RPAP2 PDIA4 VPS13B HOOK3 TMEM144 ULK1 NCOR2 CRBN F1S0K0_PIG BOD1L1 ACTR1A FH SVIL PCYOX1 ZFP36L2 SUSD6 ANXA5 STRN PRP4K ZNF329 MADD
AKR1A1 ITM2C PDGFRA TWSG1 RTF1 ISG12(A) HIF1A SNX13 ACACA MIER3 FRMD6 SPHK1 DEK CCDC121 MAPK8 SLC35A5 KCNIP3 AUTS2 SUCLG2 PRKCI CFAP65 PTPRG FYN TRIP11 PIK3C3
YAP1 RBM47 GATAD2B TBCD TASOR ADGRL1 ANO6 FITM2 FAM171A1 ACLY FNDC3B MLF2 PYGO1 TCN2 LRCH4 BRD4 LZTS2 ECHDC2 PDPR UQCRC2 SAR1A BASP1 TMEM278 FAM149A SERTAD2
FLOT1 CELF2 OXSR1 TBC1D9 FAM168A PEMT SF3B3 DECR1 RIMKLB NUP98 GNG2 TMEM131 GLDN KDM5A POT1 DTNB ACOX1 NCK1 MYBL2 KLF3 GREB1L JMJD1C NCAPG2 EDRF1 TCF25
LUZP1 LTA4H EMP2 INVS MACF1 TAF2 DDX50 TGFBR3 AGPS VPS4B SLA-11 FRY PPP4R2 LRP6 CLIC4 SUPV3L1 C8orf37 CHMP4A DIABLO DNAJC10 PTGIS RNF149 CAV1 MCCC2 RPP40
CYBRD1 ATP9B PRMT2 LRRC39 POLR2A MAP3K1 TXNDC11 CBFA2T2 F1STV2_PIG YEATS2 MOB1B ZBTB39 RBM8A TULP4 CLOCK CLINT1 SIN3A TRAPPC8 TARBP1 METTL3 ARG2 SEMA3D CCDC6 HACD3 SYNE2
COG6 APH1A RNF170 EYA3 ZNF664 DNAJC8 HIRA LGMN CTSH ALG3 FIP1L1 RC3H1 RCC2 NOTCH2 SNRNP200 TNKS2 C1QTNF6 KLHDC10 TNPO3 GABBR1 NCKAP1 RAB18 PAK2 NCOA2 SLC2A8
TRMT6 HACE1 DAB1 PPIL3 FCHSD2 PRMT5 AUH NPC2 PKN2 IL6ST NAA15 CABCOCO1 SIAE RASSF2 RER1 XPO7 DNAJC1 KHDC4 DROSHA NUFIP2 PARP1 SULT4A1 ZNF565 FBXO28 SLC71A1
YWHAG MTHFD1 LIMA1 KBTBD7 RRP15 MED1 IARS1 PPHLN1 RPA3 SMAD2 UTRN RSF1 SFRP1 SGPL1 SETD5 ASCC3 HBB PPAT MRPL18 TEX264 ZYX ST6GAL1 UFL1 ARPC1A CMBL
CDK20 ATG7 SCD5 AGA TTLL10 G3BP1 CDK4 MICAL3 ARFGEF2 CREBBP LRCH3 PRKAR2B NAA25 ELMO2 CREBRF MDM2 CDKL2 MYOF USP24 IGSF11 FCF1 POGZ NFXL1 MTR PAFAH1B2
GCN1 PIAS1 RXRB SGCE ZNF281 GRB14 ACADSB ZFP64 CPNE1 RNF13 ATF7 PPP1R12A AHI1 ZMYND11 AKAP11 MTMR3 ERI3 ENTPD1 GLUD1 GLTP MAPKBP1 ALG10 SETDB1 TLK1 C6orf89
CABIN1 DEGS1 SEMA6A SLC41A1 SEC23IP TUT4 RFX3 PPA1 SEC24D UBE3C SPAG1 ZHX1 EPB41L1 LYST SCAMP3 QRICH1 CDC45 TBL1XR1 SREBF2 PLEKHA8 SLC25A35 DNAH10 RGS5 SYNGAP1 RHOU
CPPED1 VPS36 DDOST MINK1 RPS6KC1 SCARA5 DHRS7 RING1 ARRB2 CNOT11 LAMTOR5 SRI PGM2L1 FGD4 RETREG3 NTNG1 BYSL LCLAT1 BAZ2A MAP2K4 RBCK1 EFR3A CMPK1 NUP214 EXOC2
P4HA1 GANAB MATN2 LRBA PUM2 ZFYVE1 CRKL ATF2 CCNH SDC2 UBFD1 CD9 TMTC3 COL1A2 PTBP2 MAP1B FMNL2 SLC41A3 ASH1L HPS3 TMEM70 LRRC57 SKP2 GNA13 RANBP10
NDUFV3 ARHGEF3 ECH1 IFRD1 ANKIB1 LIFR RFC3 IST1 PARP2 FBXW4 SRD5A1 CCNJ ZNF384 CYTH1 NAA60 SNX1 GDAP1L1 BRD3 PGAP1 FRMPD1 TAB2 ITIH5 ARMH3 ARRDC4 OXR1
UBE4A ATP13A3 LIPA PSKH1 POLR3A RRAGA FLT1 ARSL RPRD2 FBXO15 RBM44 CPED1 PTPN1 TEAD1 GPCPD1 PXK DDHD2 CHPF2 KLHL24 CEP43 SEC23A ENAH ABI1 NSD3 RALGAPA1
TDRD3 EMSY RBL1 RETREG1 PRRC2C HERC2 SLC30A5 PABPC4 AGO1 SORBS2 PPT2 NEO1 GNA12 KANSL1 SUZ12 COPG2 MRPL49 STK3 TM9SF4 WASHC5 NAA35 RNF139 EPHA4 NDRG1 ZBTB11
LATS1 NIPSNAP3A NABP1 FOXN3 SPECC1L TPM1 SARS1 LARP4B GSR AP3M2 ITGAV C17H20orf173 EGLN1 DAAM1 RPP21 NICN1 KCNU1 PPP3CB BMPR2 IVD SCAF8 FAM53B RTCB NPC1 ANKRD52
IFT122 LSG1 MANEA SNX17 TBC1D5 GLG1 PARG RAB11A PCGF2 NDST2 VKORC1 PGRMC2 ATOSA HELZ DCP1A CLN6 SLC30A6 SLA-DQA YIPF1 MSL2 KAT6B ENTPD6 PLXNC1 DLG5 EP300
DAAM2 KLHL9 ZNF318 RGPD4 MAPRE2 TCAF1 MAPK1IP1L SMARCD1 ANG VSTM4 HADH PSMA4 SAMD8 RAB31 PPIE ORC4 PIP5K1A TTC3 SMARCC1 ZFHX3 NCK2 BCR INTS9 POLR2G JPT2
APLP2 C1orf21 AZI2 PCCA HENMT1 ANKRD50 CDK7 DLG1 CHURC1 ATP6V1A COPA ARL15 PRTFDC1 RNF41 OBSL1 ANGEL1 LAMC1 RAB22A STAU2 ARFGEF3 NMNAT2 RNGTT PRNP PDCD6IP SLC9A8
COPZ2 GPR107 SLC25A44 CPSF6 ABCB8 MBNL2 PANK2 ABCF3 NISCH GOT2 SLC30A9 LIPG NUP210L BTRC PCSK6 NR2F2 BTBD9 MCM8 ADCYAP1R1 SC5D MICAL2 SCAMP2 MRPL53 PIK3C2A VPS39
B2M RMND5A PPP1R15A LIMS1 CCDC39 PTAR1 ABLIM1 PDCD11 SPOCK2 NAXE SCLY RAB11FIP2 STX16-NPEPL1 MARCHF5 BTBD7 ENPP5 CHUK PLA2G7 KAT6A LOC100515534 PITPNA NCEH1 EDNRA ZNF800 HVCN1
GPAM ITPRIP WDR82 SPAG9 MAN1A2 TRAK2 CERS2 REXO2 PPP2R1A B3GALNT2 CCNL2 SESN1 GYG1 EPRS1 MAPKAPK5 CNN3 MCM2 ANKRD40 CAPN2 USF1 RAD23B DICER1 CHIC2 C16orf72 CPSF3
SCARA3 CEP192 WT1 SLC50A1 CDK12 GAMT ATRN TIAL1 I3LAX9_PIG PPP3CA POC1B NT5C2 BRPF1 SLC3A2 NBN FERMT2 FEM1B SZRD1 TPP2 ALDH3A2 FDXR MTCH1 COL6A2 BRD10 ERP44
PGM5 STX17 EIF4EBP1 ARHGAP20 COL9A2 GART EEFSEC ATXN2 ADGB TMEM214 NPTN EXTL3 NKAPD1 GALNT10 ITGA10 SLC25A29 PCNA TNRC6C POLR2F CRIM1 PRKD3 RASAL2 PCOLCE I3LKY7_PIG EBF1
MTMR10 QDPR EMC4 BICRAL MBNL1 SEC24B PUM1 ACTR3B MAP4K4 EPHX2 DIP2C TGFBR2 PHF11 DHX16 C12orf4 GATA6 MRPS22 RABEP1 CDK9 GOSR2 ZMYND8 TP53INP2 FAM3B RC3H2 COQ6
REEP1 TUBB4A IFNGR1 U2SURP MRTFB GBA1 TNRC6A TM9SF3 GNAI1 EIF4A3 MPZL1 ENO4 SRF ST3GAL3 ATP11B SLC37A4 MYO5A GPT2 LDAH INTS3 PTBP3 LOC100736566 CNNM2 SOX9 FAXC
GOLGA1 SMYD2 FCGRT VGLL3 RNF4 FOXJ3 GPD1L ASB1 SLC22A17 APMAP ZMYM4 ARHGAP35 DGCR8 TADA2A DDX17 ADGRG1 LANCL2 SLC49A4 C20orf194 DGKA UBN2 KMO CNTLN CILK1 ALDH6A1
NFS1 MBD5 RND3 LOC100737768 RDH16 MCMBP PRDM4 MAD2L2 TCF7L2 MYO10 KIT CHD2 RICTOR SURF4 MAGI3 SSBP4 ANKRD60 PODXL ADCY10 ZBTB43 SCAF4 KIAA0408 PTDSS1 FAIM2 WBP1L
SENP1 NKTR ZNF280B USP3 PCNX4 ATG2B SCN7A NF1 NOP58 REV3L SRSF7 CALU ACO1 C5orf51 STAT1 LOC100524431 HEPACAM2 ATN1 PSMD1 SLK CHSY1 GAB1 NLK TRRAP GMFB
CYGB DPYSL2 TG ELOA CCDC50 SLAIN1 CD37 LOC100517649 PLPP3 HLA-DRA C15H2orf69 ZNRF3 SFT2D1 STK36 B4GALNT1 B4GALT5 VEZT INPP4A EPAS1 CPD ARID5B CHST10 TDRD12 CDIPT ANAPC1
VPS72 ATF7IP FRYL MYH11 ANKLE2 SDC4 BAZ1B POLR2C NCOA1 TMX1 TTC13 DPP8 CDKN1B C1QL4 ARSA ATE1 PTPRS TTC22 ARHGAP32 HERC4 STYX RBM15 PDE1A LRRC58 CTSC
POM121C RIF1 SPARCL1 TBPL1 CTDSPL UBTD2 CLK2 LOC100152536 FHIP2A RYK LAMA1 ASXL2 BCAS3 DHX15 SLA-DRB1 ERLIN2 PCYT1A FOXO1 FYRD1 RALGAPB SLC39A9 RAB14 EXOC4 SMPD4 TBC1D23
TSEN15 CNOT6L TTC28 RGL1 ACTN4 JAZF1 CTDNEP1 STAT3 GIT2 CDS2 ENTPD7 AASDH BNIP3 CREB5 RALBP1 TSN PCNX1 PPIG MED6 UVRAG MRPL39 PAK1 POU2F1 RAB40B MYBL1
DNM3 PPP4R3A LOC102166678 ENTPD4 STAT5B ECPAS WIPF2 WDR19 HYCC2 JTB MANBAL ENOPH1 ZC3H13 ELP3 TPR CNOT9 NUP85 USP15 TP53INP1 AP1G1 ADGRL4 SLC25A36 CENATAC EXT1 RFX7
ABCC1 SEL1L TAOK1 CHMP5 RB1 A0A5G2QSV0_PIG POLH ZKSCAN1 FAM102A IDE UCHL5 PFN2 BCAT2 ANPEP POLR2B HMGN4 VPS13D ATP9A PUS10 NKX3-1 SYNJ2BP NRP1 RAI14 RBMS1 SRSF3
BIRC6 SLC6A6 SCAPER CXCL12 TXNDC15 CARF BRCA1 ZC3H7A SMNDC1 CHP1 SMAD9 ATXN3 XPO1 ZDHHC20 ARHGEF12 DCTN4 LOC100626147 SHTN1 RIOK3 PBX2 SOS2 SPAG16 DR1 SLC25A1 BTBD3
LPP B4GALT1 CEP295 ACTR1B PSME1 LMBRD2 PDGFD DDR1

Genes annotated directly: confidence 1, Array | confidence 2, FAANG (964):
AMFR PTTG1IP MRPL20 SRP54 SCAND1 LRRIQ3 FAM227B ZC2HC1C BSPRY NPRL3 MRO TRAFD1 MGST3 LMF1 GMPS VPS26C ELL2 AGTPBP1 SPMIP8 UTP11 LRRC63 LIMD2 TUBGCP2 RPS19 TCERG1
ACTRT2 SMIM8 OAZ2 DYM OR52E4 TAF10 C1orf189 SAV1 MYOZ1 CCNA1 RPGRIP1 DNAH8 RPL38 SGMS2 SNRNP35 LIAT1 KLHDC2 LOC100737981 PDCD4 C18orf54 STK33 LARP1B LRRC73 UFC1 CCDC171
GIGYF2 COQ9 SULT2A1 RBM4B SELENOK DYNC1I2 STUB1 CWC15 LIAS CERS3 CEP57 HYPK PIGO ARPC3 SNF8 ZGPAT EFCAB6 IPO4 TDP2 RPL13A LGALS1 RAB11FIP4 RTRAF CATSPERB NDFIP1
CHMP2A CIB2 ATXN2L AARD IFT81 SPR CIB4 NAPA ASPH ARFGEF1 DNAJC18 ATP6V1D C15orf48 NOX4 INO80E SMN1 CFAP69 FANCD2 ARID3B C11orf88 TMEM184C GPAT3 CFAP96 POLR3C MED4
IL4I1 GSTK1 PYGB CDCA2 FBXO7 TRAPPC2L NUB1 PPID AKIRIN2 UBE2U EEF1D CSPP1 PSMD7 PSMD8 RPL21 RFC2 RBM42 TMF1 DAW1 TCEA1 SNX2 EGLN2 COL12A1 SAMD15 SNTB2
ACYP1 MIA3 C13H21orf140 CUX1 KIF23 DPF2 CEP89 TOR1AIP2 C1orf194 MGAT4D LOC100519264 NDUFB9 UBR7 EIF5B DNAI1 ARHGEF39 NDUFB5 TEKT1 BRD7 HINT3 CAPRIN1 A0A5G2RKN5_PIG NDUFS2 GLT6D1 ZER1
LSM2 ODF4 GOT1 PDCL2 MRPL22 RABL6 PSMB7 CDK2AP1 TXNL1 FKBP3 LOC100624136 MNS1 CFAP58 MRPL46 SPSB3 RPL3 MIF DNAAF11 INPP1 GRIP1 CD63 CSTL1 HSF1 NDUFS7 NONO
PIM1 SLC25A37 TEX101 LOC110255326 ALKBH5 A0A287B4H3_PIG WASHC1 ZBTB32 BBLN CDADC1 C3 METTL1 CXXC5 BCL2L14 ZNHIT6 COX17 TTC7A PTOV1 NEDD8 PPP1R35 RANBP3 TEX9 CCDC82 CCNE1 FBXO22
C1orf94 CD209 CCDC42 EXOSC1 TRMT112 SNUPN EIF3I GSTT4 ZMYND15 UBE2C CIZ1 DTWD1 DNAJC14 UNC50 PROM1 DCDC2C UBXN8 RUVBL2 CHRAC1 CHRDL2 ARMC2 DBNL TXNRD3 LNPK KCTD13
RCHY1 UBE2D4 SPAM1 SPCS3 DAXX PDIA5 HMGB2 BLOC1S1 F1RQ56_PIG PSMA3 MTHFD1L LIN54 USP28 HNRNPAB IRAK1BP1 SAE1 PTGES3 PNPLA8 HAT1 TFIP11 C4orf17 C6H1orf174 CCDC17 PHB2 TXNDC17
PDK1 KIAA0586 ATP5ME HIBADH SECISBP2 IFT88 NGLY1 SYCE1 IZUMO3 OTUD6B TSNAXIP1 TLK2 CYRIB ACADM ATAD2 GCC2 SUGCT AAMDC LOC102165484 XBP1 RAMP2 CIAPIN1 BAG2 CLEC3B CCDC83
CAPG HMGN3 ND6 NUDT5 TANGO2 F1SN48_PIG PLAAT3 COX6B1 EFL1 MANF ETFRF1 RNF25 TES PFN4 RSPH3 HIRIP3 RUNX1T1 CTDSP2 HMOX2 HEXIM2 A0A5G2RGZ8_PIG ARL4A PEX3 LRRC71 HORMAD1
PSMC2 DNAJB4 SPATA19 RPS11 COPS8 TTBK2 CFAP20 VRK3 WFDC3 BCL2L1 GOLGA7B C13orf46 PPME1 WDR88 SELENOS ASF1B MARCHF10 DLGAP5 RBKS DYNC2I2 PLAAT1 FAM204A ATP5MK PSMC6 POLDIP2
GET1 NAP1L1 ACTL7B NDUFA10 PFDN2 KIF14 DUS1L RABAC1 TUFM SPACA3 AQP11 F1S342_PIG RNF40 RCN2 SYF2 COMMD3 STRN4 CHCHD2 KIF20B GALM TERF2IP NDUFA8 CUTA ASNSD1 CNBD2
SMARCE1 LOC100522152 WDR12 CCDC181 PRMT1 PSMG4 MCTP2 SNRPC CERT1 NME2 RPL35 BTBD16 TTC21A CHFR LIMS2 RSRC1 DHX58 AGPAT5 NUP62 EIF3M MRPL24 FAM186B CCK CCDC62 DZIP1
NBAS NDUFA5 LEMD1 MAD2L1 ZFAND4 RNF6 MDC1 MYCBPAP RWDD1 BRIX1 CFAP251 DIAPH3 LOC100737265 ZSWIM2 S100PBP IZUMO2 HK1 CFAP97D1 PFDN6 CLPTM1L DMC1 DBF4 LOC100525409 GGPS1 A0A287AW63_PIG
DNAJB13 PRPF6 OAT MEIG1 CDKN2C CLDND2 LOC100736929 MORN5 KIF2C SMARCD2 SPATA32 TPRKB WNT3 SLC60A2 LOC100153093 BABAM1 CEP76 SPINT2 SLC9D1 RNASEK RNF44 SNAP29 RBM5 SLC25A20 AURKB
FAM193A LETM1 ING1 I3LAM0_PIG MRPS34 CRYM PHF1 RFXANK LRRC36 DNAJC28 VAMP3 GGA2 HIGD1A GOPC ACTA1 MXD1 KLHL2 ATL3 LYRM1 COPS9 STIP1 CDKAL1 IMMT CCDC89 MRPS31
TRIM66 SSMEM1 SEM1 STK31 SARNP CCDC38 PRR14 CIMIP2A SNRPE SCNM1 F1RJL7_PIG ZNF541 BUD31 RFFL NDUFB1 TP53RK PLCL2 EFCAB3 SEC61B ACSL6 SYCE2 LOC100512920 VTI1B RIDA NUF2
NAA38 COX5B H2BE1 GKAP1 F1RM58_PIG CCDC150 LRRC51 PPP1R42 PSMD11 PSMD14 CPSF2 FKBPL CTSV SEL1L2 USP5 CKS2 EPB41L3 PINX1 RUVBL1 EMC2 BOLA3 GOLGA4 CUTC NT5M PRR13
CDR2L TXN2 SCP2D1 SACK1F DNAJC5G CFAP36 STK16 RAB6A SCO2 ADIG SUN3 STX18 SOX30 ADI1 CCDC158 TMCO1 BSDC1 UPF2 C11orf42 PGD PCMT1 CEP126 UFD1 SNRPD2 EFCAB9
NSMCE4A LOC100517502 VPS35 SGSM2 GARS1 C6orf163 WDR38 SELENOV LOC100516852 FBXO9 MKRN2 LYZL4 GALNT3 IGSF6 LOC100513741 LOC100154312 SEC61G FAM187B COX7C TRIM59 SNW1 AXDND1 TASOR2 SEC11C FEM1C
TEKT5 SLC25A28 PLA2G6 A0A287ATV8_PIG NUP35 LOC100521232 LIPI SSRP1 RBM27 ARPC4 BCKDHB FAM216A SF3B6 DCTN1 JHY CHMP4B FBF1 SKA3 PSMD6 MTOR SPATA4 ITGB1 TIMM8B SH3GL3 MROH7
REC114 ENTR1 RPL27A MACO1 TMEM225 FLAD1 MIIP BTG3 DNAAF8 RNF114 PPP2R5A CTDP1 ETFB A0A5G2QZE0_PIG A0A287BKK9_PIG HADHB PWP1 OSGIN2 CFAP298 DAZL TPRG1L SPAG8 CSNK1G2 PYM1 ZNF567
WASF1 FDPS C11orf1 TAF1B SPEF2 HSF2 DRC1 ODAD4 NSD2 NUDT21 PTPA HORMAD2 SNX5 TACC3 XRCC6 DCUN1D4 POLE3 NSRP1 PTPN4 NDUFA3 HIPK4 PSMB3 RRP1B ANTXRL ACAT1
KIAA1671 TMEM106B C12orf65 EMC3 TMEM230 SLC37A1 A0A286ZHX0_PIG LSM3 CACNA2D4 LACTB2 LOC100624094 TRNAU1AP BAG1 TRIM29 LRRFIP2 SH3YL1 TMEM217 MCUB FBXO24 PPM1J SPPL2C UBXN10 GNPAT CYREN EEF2
GGH RUSC2 SNX14 ZNF200 CD164L2 DNAAF1 IRGC RHOA PJA2 MIF4GD APTX SAL1 SORBS3 SAP30L KIF2B CARMIL1 UIMC1 CATSPERQ RHEB TSKS DHRS1 GTF3C6 IAH1 GARIN4 MRPS17
KIF21B RNF141 TMEM239 PSMA8 LRRCC1 BTG1 MED7 ASB8 TEX26 PHC1 HDDC2 MNMIP1 MAP1LC3A ALDH1A2 SPATA46 PSMA2 NECTIN2 RAB4A SYCP1 OSBPL1A METTL5 CFAP119 GTSF1L NXT1 HINT1
GNL3 DNAJC7 NDUFAF2 CCT8L2 CEP44 CABLES2 CFL2 TXN AK2 MAN2C1 LOC100157935 SPCS1 BPIFC RTF2 CCDC196 PWWP3A ERP29 SSU72 SPACA9 CRLS1 BUD23 ATP6V1F PRPF31 CFAP144 DYRK4
ARMC12 YKT6 NPHP1 SMARCA4 A0A5G2QDV5_PIG SYNRG STK25 LOC100624062 RUFY3 TMEM263 UPF3A ISCA1 TMEM247 DPM2 NMRK1 YIPF2 RPL22 C6orf62 CCL22 WARS1 NR1H2 SLC25A4 LSM14A SRPK2 CA2
CFAP61 NDUFAF5 CCNYL1 HDGFL1 PRSS55 GPT DHX36 ATP5MG AK7 RAB4B ATG3 NGDN GON7 FAM114A2 GLE1 SMARCD3 GMNN EFCAB11 EIF4ENIF1 ODAD2 ACBD6 COG7 WBP2 HSPE1 EIPR1
DRC10 AP2S1 FIS1 BAP1 TRAPPC11 PHTF1 RPS2 PNPLA2 NRG4 PSMA5 NOPCHAP1 C17orf80 PRPF4 LRRC8B VPS4A F1SAZ0_PIG SRSF9 GAK HSDL2 CLGN NDUFAB1 HEATR4 HMGCS2 MORC3 NUDCD3
AKT2 ZNF511 NOP10 BECN1 DEMA1 PRPF3 KATNB1 NMRAL1 PACRGL MTX1 SYCE3 TBCB TEX46 C17orf64 SUCLA2 ANKRD7 TMA7 CD247 RPL26L1 ATP6V1H NUDC ANKRD42 CCDC18 ADAM18 ARL1
LANCL1 NFIL3 IFT27 NTMT1 TMEM89 ATP6V1C1 MRPL43 UBE2B FBXW10B C14H10orf53 CAB39 UBE2W CD2BP2 EXOSC8 SUN5 HJURP STARD10 FNDC3A ARF3 BCL7B PLEKHM2 DDRGK1 TFPT NUP43 LOC100524873
RPS23 CAPN3 NPLOC4 FCGR1A PRMT7 SENP3 ELMOD3 APOE LOC100517051 SSR1 DNAJC15 FAM78A TOMM7 CDK5RAP3 SEC14L1 HTR3B NKAPL RBM46 FAM76A UBE2J2 STARD6 ANAPC13 FKBP6 EMC8 TIMCC
RANGRF CFAP45 ARHGAP29 ILF3 NDUFAF3 PTBP1 SUGT1 PSMD3 OGDH HDAC2 PDE7A NDUFS5 SUGP2 POLR1D PFN1 FAM170B G6PC3 TTC1 SNX29 C8orf82 DNAL1 GTF2E2 RUNDC3A DHX30 DNAJC2
BEST1 ARMH2 LOC100620512 CCT6A PPIL6 DNPEP DAPL1 NDUFB6 PRPF40B ENO3 PFDN5 CYB5R3 MSMB CST8 CA3 CEP55 DYRK1B CRELD2 SPACA4 PDZK1IP1 MAP1LC3B UBALD2 ULK2 MEMO1 TFAM
THAP1 AK1 F1SPF1_PIG RIPOR2 MRPS15 TDRD1 NFKBIL1 TOMM20 MPHOSPH8 SMG6 CEP70 CLK3 RNF214 USP47 LRRC34 EBNA1BP2 NREP LOC100153925 ADTRP ENTHD1 GINM1 ERICH3 DNAI2 C2orf16 CXCL16
SCNN1D FRG1 SPAG4 MRPL13 CHD5 MSL1 SLC25A33 IFT22 SNRPA1 KIF3B GLMN BBS4 TTLL4 TMEM259

Genes annotated directly: confidence 1, FAANG (814):
A0A286ZMY0_PIG, A0A287A0S5_PIG, A0A287A4T4_PIG, A0A287A9U6_PIG, A0A287AC28_PIG, A0A287B0E1_PIG, A0A287B522_PIG, A0A287BAP6_PIG, A0A287BQB3_PIG, A0A480K168_PIG, A0A5G2QHM0_PIG, A0A5G2QI01_PIG, A0A5G2QSQ8_PIG, A0A5G2RAL8_PIG, ABCC12, ABHD17B, ACAP2, ACD, ACP4, ACSF3, ADAM17, ADGRV1, AFAP1, AIP, AKAP8,
ALDH7A1, ALKBH7, ANGPTL4, ANGPTL6, ANKHD1, ANKRA2, ANO5, AOX1, AP1M2, APBB1IP, APBB3, APC, API5, APOC3, AQR, ARB2A, ARHGAP10, ARHGAP8, ARHGEF37, ARID3A, ARL13B, ARL5A, ARMC6, ATG4D, ATP13A1,
ATP5F1D, ATP6AP1L, ATP6V0D2, AVL9, AXIN1, AZIN1, B3GAT3, B4GALT7, BBOX1, BBS2, BCAR1, BET1L, BLOC1S4, BMPR1B, BORA, BORCS6, BORCS7, BRAP, BRCA2, BRF1, BRME1, BRSK1, BRWD1, BTBD2, BUB1,
C10H10orf67, C11orf68, C15orf40, C15orf41, C16orf70, C16orf86, C16orf87, C16orf91, C19orf25, C19orf44, C19orf47, C19orf53, C2H11orf24, C2H11orf98, C2H1orf35, C3H2orf81, C4H8orf76, C6H1orf50, C6orf136, C9orf64, C9orf78, CA4, CA8, CACFD1, CACTIN,
CAMKMT, CAMSAP3, CAPN13, CARS1, CATSPER3, CATSPER4, CATSPERD, CATSPERH, CBLB, CBLL1, CBY3, CC2D1A, CCDC112, CCDC142, CCDC32, CCDC34, CCDC73, CCDC85B, CCDC86, CCNF, CCNL1, CCR4, CCS, CD207, CD82,
CDC14B, CDC16, CDC23, CDC25C, CDC42SE2, CDK17, CDK2AP2, CDK5, CDYL2, CEBPZOS, CEMIP2, CENPH, CEP112, CFAP410, CFAP74, CFAP92, CFD, CHCHD1, CHD3, CHERP, CHKA, CHST8, CIB3, CIMAP2, CISD2,
CLASP1, CLCN2, CNN1, CNN2, COG3, COMMD10, COMMD9, COPB1, CORO1B, CPN2, CPQ, CPSF7, CREB3L1, CRY2, CRYBG3, CS, CSRP1, CSRP3, CTCF, CTDSPL2, CTXN1, CUL9, CXCL2, CYB561A3, CYP4F8,
DACT3, DAPK2, DBI, DCAF15, DCP2, DDX27, DDX49, DEPTOR, DERA, DHRS7C, DHX9, DMAC2, DNAH6, DNAJC19, DNAJC24, DNPH1, DRC11L, DSG3, DTD2, DTWD2, DTX2, DUS4L, DUT, DVL2, DYNC1H1,
E2F8, EAF1, ECM2, EGR1, ELK3, ELOC, ELP4, EMB, ENKD1, ENOX1, EPHX4, EPS15L1, ERBIN, ERCC2, ERF, ETV5, EXOC3, EXT2, F1RJP7_PIG, F1RY71_PIG, F1S2L9_PIG, F1S2M2_PIG, F1SER7_PIG, F1SQI2_PIG, F2R,
FABP5, FADS1, FAF2, FAM131A, FAM151B, FAM170A, FAM174A, FAM222A, FAM91A1, FANCA, FARSA, FASN, FBL, FBXL12, FBXL17, FBXO10, FBXO2, FBXO38, FBXW7, FBXW9, FCER2, FEM1A, FER, FIBP, FKBP9,
FLVCR2, FNBP4, FNIP1, FOXK1, FOXRED1, FRA10AC1, FSHR, FSIP1, FZD9, FZR1, GABARAPL1, GABPA, GADD45GIP1, GALC, GAS2L1, GATD1, GATD3, GCNT4, GET3, GFM2, GFOD2, GFPT2, GIN1, GINS4, GIPC1,
GJC1, GLIPR1L2, GNA11, GNMT, GNPDA1, GNPNAT1, GPM6A, GPN3, GPR160, GPSM2, GRAMD2B, GRK2, GRPEL2, GSTO2, GUK1, GZF1, H1-0, H2AX, H2BC5, HACL2, HARBI1, HARS2, HAUS2, HAUS8, HDAC3,
HERC3, HESX1, HIKESHI, HIPK2, HK2, HNRNPR, HPS5-2, HSBP1L1, HSD17B6, HTD2, HTR4, I3LC68_PIG, I3LTW5_PIG, IFI44L, IFITM1, INCENP, IQCF6, IRF7, ISOC1, JAK3, JMJD4, K7GMK8_PIG, KANK3, KAT2B, KAT5,
KATNBL1, KBTBD2, KBTBD4, KCNAB1, KDM3B, KDM4B, KDSR, KGD4, KHDRBS1, KIAA0825, KIAA1191, KIF18A, KIF19, KIF20A, KIF3A, KLC2, KLF17, KLHL7, KNOP1, KRI1, LAP3, LARGE1, LARS1, LAT2, LDHB-2,
LDLR, LEKR1, LHFPL2, LIN9, LMAN2L, LMNB1, LMNTD2, LOC100152135, LOC100154423, LOC100156657, LOC100513718, LOC100514032, LOC100514433, LOC100515049, LOC100515533, LOC100516085, LOC100516355, LOC100517025, LOC100517700, LOC100521069, LOC100522735, LOC100523747, LOC100524732, LOC100526209, LOC100620992,
LOC100621389-2, LOC100621389-6, LOC100621706, LOC100623035, LOC100623639, LOC100624035, LOC100624077, LOC100624467, LOC100624806, LOC100624894, LOC100625149, LOC100626015, LOC100626048, LOC100627222, LOC100627241, LOC100627283, LOC100737676, LOC100737823, LOC100737927, LOC100738134, LOC100738822, LOC100739480, LOC102159834, LOC102162880, LOC102167351,
LOC106504195, LOC110258060, LONP1, LPCAT4, LRRC10B, LRRC4B, LRRC72, LRRC75A, LSM5, LSS, LTO1, LY9, LY96, LYRM7, LYSET, LYSMD3, MACROD2, MAGOH, MAML1, MAN2B1, MAP1S, MAP2K7, MAP3K4, MAPK8IP1, MAPK9,
MAPKAP1, MARCHF3, MARCHF9, MARK2, MARS1, MCCC1, MCM5, MCOLN1, MED11, MED16, MED19, MED21, MED26, MED30, MEF2C, MEIKIN, MEN1, METTL17, METTL18, METTL23, MFSD1, MGAT1, MGAT4B, MIB1, MICOS13,
MIDN, MIER2, MIX23, MKI67, MKNK2, MLLT1, MOB3A, MORN1, MPV17L2, MRNIP, MRPL16, MRPL32, MRPL4, MRPL44, MRPL54, MRPL55, MRPL9, MSH3, MSH6, MSTO1, MTMR12, MTTP, MUC4, MUL1, MXRA8,
MYBPC3, MYL11, MYO9B, MYRF, NAA20, NAA40, NAALADL1, NAT10, NAXD, NDRG4, NECAB3, NECAP1, NFKBIB, NHP2, NOC2L, NOSIP, NPAP1, NPNT, NR2F6, NT5C3A, NUDT16L1, NUDT22, NUMBL, NUP37, NVL,
ODAD1, ORC2, OSBP, OSBPL11, OSBPL8, PAK4, PAM, PARD3, PATJ, PAXIP1, PBLD, PC, PCBD2, PCDHB1, PCNX3, PDE3B, PDE4A, PDHX, PDLIM1, PDZK1IP1-2, PEX11G, PEX16, PEX7, PGGT1B, PGLS,
PHACTR4, PHAX, PHF21A, PHOSPHO2, PI4K2B, PIK3CA, PIP5K1B, PIP5K1C, PITPNM1, PKN1, PLEKHJ1, PMM2, PNKD, PNLDC1, PNN, PNPLA6, POGLUT2, POLA2, POLD4, POLK, POLR2D, POLR2K, POLR3G, POR, PPA2,
PPAN, PPCDC, PPFIA1, PPIP5K2, PPP1CA, PPP1R11, PPP1R13B, PPP1R14A, PPP1R18, PPP1R1B, PPP2R5E, PROK2, PROSER1, PRPF18, PRPF19, PRR16, PRR5L, PSMD5, PSMG2, PSPH, PSTK, PTK2, PTMS, PTPN2, PTPRM,
PTPRN2, PTS, PURA, QSER1, RAB24, RAB42, RAB8A, RABL2B, RABL3, RAD50, RAP1A, RAP1B, RAPGEF6, RASA1, RAVER2, RBIS, RBM25, RCE1, RCN1, RDH10, RELA, RESF1, REX1BD, RFESD, RFT1,
RFTN2, RHOG, RIC8A, RIOK2, RNASEH2C, RND2, RNF212B, RNF216, RNF220, RNH1, RPL15, RPL7L1, RRAD, RRM1, RRP36, RRP7A, RSBN1, RSRP1, RUNDC1, SAAL1, SAC3D1, SACK1E, SAFB2, SAMM50, SAP30,
SART1, SAXO5, SBF2, SCAMP1, SCAMP4, SCAP, SDHAF2, SDHC, SENP8, SEPTIN8, SERGEF, SERPING1, SFXN1, SH3BGR, SH3RF2, SHANK2, SIGMAR1, SIMC1, SIN3B, SIRAL1, SIRT3, SIRT6, SLC10A6, SLC12A2, SLC12A4,
SLC15A4, SLC1A4, SLC23A2, SLC25A41, SLC25A46, SLC25A48, SLC35A4, SLC39A13, SLC44A2, SLC4A2, SLC71A2, SLF1, SLX9, SMAD1, SMAD5, SMC1B, SMCR8, SMDT1, SMIM13, SMIM26, SMYD3, SNAPC2, SNCAIP, SNIP1, SNRPN,
SNTG1, SNX15, SPATC1L, SPHK2, SPINDOC, SPPL2B, SREBF1, SRFBP1, SRP19, SSBP2, ST6GALNAC3, STARD3NL, STK38L, STK39, STN1, STRN3, SULT1A3, SWSAP1, SYDE1, SYVN1, TARS2, TBC1D9B, TCF3, TCP11L1, TDRD10,
TECTA, TENT2, TEPSIN, TERB2, TFB2M, TGIF1, THAP2, THOC3, THOP1, TIGD3, TIGD7, TIMM44, TIPE2, TKFC, TMCO6, TMED9, TMEM106C, TMEM120A, TMEM134, TMEM161B, TMEM216, TMEM232, TMEM50A, TMEM9, TNIK,
TNIP2, TNNC1, TNNT1, TOGARAM1, TOR1A, TPP1, TRAPPC5, TRIM52, TRIP10, TRMT1, TRMT5, TRPT1, TSHR, TSLIG1, TSPAN17, TSPAN31, TTC17, TTC19, TUT1, TWNK, UBE2F, UEVLD, UGT8, ULK4, UNC93A,
UQCC3, URI1, USE1, USP14, USP20, USP31, USP33, USP39, USP48, VAMP8, VAT1, VEGFB, VPS26B, VPS37C, VPS45, VPS51, VPS9D1, WDFY1, WDR18, WDR41, WDR5, WEE1, WIZ, XAB2, XKR9,
YAE1, YJU2, YPEL3, YTHDF2, ZBED5, ZBED8L, ZCCHC9, ZDHHC13, ZFP37, ZFP62, ZFPL1, ZFR, ZKSCAN1-2, ZNF114, ZNF181, ZNF189, ZNF197, ZNF22, ZNF232, ZNF260, ZNF280D, ZNF32, ZNF396, ZNF488, ZNF526,
ZNF527, ZNF558, ZNF568, ZNF598, ZNF608, ZNF628, ZNF653, ZNF667, ZNF692, ZNF768, ZNFX1, ZNHIT3, ZSCAN9, ZWINT

Genes annotated directly: confidence 0, Array | confidence 1, FAANG (572):
IPO7, SLC12A5, CHAF1B, PMVK, LOC100156231, RAD51C, GRHL3, RPS6KL1, PODXL2, CST7, C12orf10, PRKAB1, MRM1, RCAN3, GPATCH3, MZT1, TNFAIP1, TMEM14A, TBC1D7, DOK4, NMI, F2RL2, KIAA1614, YEATS4, UHRF1,
PLGRKT, YTHDC2, CFAP46, PDK2, LNPEP, E4F1, BCCIP, INTS13, MINDY3, CCDC152, CCDC188, ECHDC3, LDLRAD4, ETHE1, DRC11, VPS37B, RAB17, FAIM, TENT4A, LSM14B, TBC1D20, TYW1, FADS2, MACC1, MAPK8IP3,
COL16A1, JAKMIP1, MLX, MVB12B, CENPL, CSPG5, DIAPH1, BPIFA2, TRIP4, DNAAF10, CCDC77, TMEM242, TTC38, AACS, ANKRD37, METTL14, LOC106504547, SFR1, HAUS4, LGR4, SSBP3, C7orf50, DNAI4, RPA2, AGFG2,
VRK2, XRCC2, NAB1, FASTK, ZCCHC8, TYW3, TMEM86A, PAOX, TRMT11, BCL2L12, DCPH1, SPIRE2, AKIP1, TTLL6, MSANTD4, TOPAZ1, CHIT1, ZNF322, PLCB3, LMCD1, CCDC180, BLVRB, ZSCAN20, TTC12, P2RX4,
NCLN, RBM45, TMEM150C, ACAD9, PTN, SMC5, CMPK2, L2HGDH, MED18, XPA, DDX46, SLC35D1, NAF1, KLHL12, EGR3, ZC3H3, NUFIP1, ACTL10, ID1, TUFT1, WDR33, ACOT4, RASGEF1B, LRRC61, ANXA1,
CIAO3, TBK1, SKIC3, FTSJ3, FAM135B, PTPN18, INTS10, PIBF1, RAD1, NDUFAF4, B3GALNT1, KLC4, THSD1, SHOC1, TRMT1L, TCAIM, NOP14, MCM10, ANKRD31, I3LBW9_PIG, MPHOSPH10, TRMT10C, KCNIP4, MTAP, FUZ,
MTA2, LYPLAL1, ZNF354B, HPS4, AZGP1, C14H22orf31, CDCA4, AKNA, DPY19L1, CCDC87, HSPBP1, DGKI, SLC22A16, PUSL1, MDK, GMFG, EHF, APIP, COL4A1, SCYL1, MYL3, C3orf14, ELK4, DVL3, CAPS2,
TMEM101, COX16, MND1, HYAL2, CDK5R1, F1RVS5_PIG, HYAL4, C5orf52, AOAH, B4GALT2, PLPPR2, CXCR4, IL33, CD177, ANKRD40CL, KLF11, OPN4, HERC5, C16orf78, GBP2, TROAP, SLC6A19, SPOUT1, MRPS28, GEMIN6,
FOLH1B, KRR1, CAV2, C17orf67, ZNF789, POLR2I, CRELD1, DNAJC22, RAD54L, VDAC1, RILP, IMP3, MRTO4, THUMPD1, DNAJC11, FYB2, HEATR6, A0A5G2QXZ6_PIG, SPRYD3, RHOF, LMNA, AMBRA1, ANKRD2, KIF1A, EHD2,
SPATA1, NEIL2, ULK3, CCDC40, C5H12orf57, IRF2BP1, MOCS3, LY6G5C, NUCB2, FAM219B, RGCC, PLB1, LYPLA2, DOP1B, CTNND1, NANS, SLC39A4, PFDN4, STOML1, PTX3, EFHB, MTRF1L, CNP, PSMG3, SVOPL,
FAM184B, RNF180, RARG, SPEF1, DNAAF2, CHTF18, SI, FIGNL1, IER3, ZKSCAN5, M1AP, ARL5B, BORCS5, PIGX, CDHR1, CIMAP1C, NME3, CDC6, FBXO31, MYOM1, CRTAP, LOC100625564, TEX52, LOC100625134, CLHC1,
CGREF1, F1SV37_PIG, NSUN5, PHOSPHO1, TOX2, THYN1, RFX8, SPIDR, KPNA1, SYT16, EFCAB8, CFAP161, SNRNP25, SCG5, P4HTM, RHAG, CHCHD10, PRKRIP1, FBXL16, TBC1D10B, FASTKD1, PIK3C2G, TNNC2, CFAP77, WDR73,
NUDT2, PEX2, TMC1, SANBR, MROH2A, ADCY3, TMEM38B, PTK2B, REEP4, RAB11FIP3, NENF, CNNM4, CCL2, WDR89, COA7, EFEMP1, CEP162, NDUFA6, SLC35A3, CYP4B1, QRICH2, ZC3H8, RAB3C, F1SBY7_PIG, ALB,
ALKBH1, IL18, RBM23, LOC100157391, ARHGAP1, BICRA, LHX4, MYO7B, SLC35A1, GCNT3, RIMS4, NPM3, TRMT61B, LOC100515559, PYCARD, MSRB1, PIK3CD, C1D, METTL8, ZNF382, ASZ1, ANKRD29, CBX1, SETD4, NSUN6,
MYL2, LITAF, BZW2, SAMD13, MT-2B, ZCWPW1, CKM, NEU1, DDX59, CBLC, RECQL, AP3D1, YIF1B, BCS1L, RBM11, INCA1, PTGR2, FAM187A, GPATCH4, PODN, C8orf48, MGST2, KRT32, NARF, CTPS1,
NUDCD2, AMIGO3, SDHD, FOS, MTRF1, SHCBP1, RMDN3, ZNF165, MRPS14, PIGF, GRIN2B, MFAP5, ARMC8, UNC45A, APOBEC4, CNNM1, NFE2L3, SLAMF1, AP1S1, NUAK2, PER2, IQCB1, CCDC172, LLPH, PNMT,
BCL3, ACAA1, USP53, ZNF23, ZNF205, GRPEL1, ZNF410, VAX2, POLR3H, TARS3, RUFY1, TPM4, TDP1, DHX38, METTL13, RTKN2, SNX24, DDIT4L, ANKRD54, CCDC28A, NCAPH2, NKIRAS1, SLC18B1, C11orf97, RUBCNL,
IFT25, LRATD1, TBR1, BLOC1S6, PMF1, LOC100519022, TTLL8, PATL1, RASSF5, GTPBP8, ATG12, G0S2, BSP1, LOC110262267, TYR, MEST, TNNT2, BAHD1, NDE1, DNAAF19, NTHL1, AMMECR1L, LIG1, SAT2, ARID3C,
PYCR2, CASP6, TULP3, MTBP, TSLIG3B, LRRC42, OTX2, USP46, TRPM3, ARAP1, EARS2, PRX, ANKRD55, C12orf40, RMND1, DRC4, ATG2A, TST, WIPI1, CTH, NOS3, FLACC1, KLK4, FGD2, ACAP1,
A0A5G2RNA6_PIG, SKA1, ZNF274, ZNF821, ZNF133, SIT1, PTPN20, JUNB, SMG9, TRIM10, NFATC3, ALOXE3, ZSWIM1, ZNF263, CD151, ZNF10, PYGM, ZNF594, MELK, CSNK1G3, ANKMY1, DEDD2, TFDP1, PGBD1, C5orf22,
RLN2, TXNL4A, CEP131, DNER, SLC5A1, GINS2, ACKR1, PDE6C, DGKZ, TFPI, DCTN6, ANKAR, EPCAM, DCST2, MAPT, SIRT4, LOC100512810, F1RRU3_PIG, SLC25A19, ST3GAL1, UQCC1, WDR36, SCNN1G, AASS, PAAF1,
SNRNP27, DRAM1, CLN5, WDR74, TSLIG3C, PGPEP1L, TAF1C, TXNDC9, MELTF, F1SSK4_PIG, LAMTOR2, DEPDC7, RPS27L, MYBPC1, RPIA, FAN1, TMEM108, SYCE1L, DNMT1, TTF1, SUMF1, ZFYVE19, RSL24D1, ZNF367, CELF3,
CIMAP1B, GPALPP1, NDRG2, RBBP8, TMEM163, HAUS5, MAP2K6, ANKFN1, RHOV, TBC1D32, GRWD1, FAM133B, EEF1E1, TSEN34, MFSD2A, INO80C, ITGAE, CGN, HMMR, MPP7, SH3TC2, NAALAD2

Genes annotated directly: confidence 0, Array (1648):
ABCD1 RNF113A OR52R1 MAN2B2 KIF12 LOC110261043 ATP4A S100A3 SLC5A7 GREM2 GH1 TRO LOC100522551 LOC100518442 ZP2 A0A287BI91_PIG LOC100152475 PDX1 MAGEH1 OTOP2 PHF24 GDF10 DSCAML1 CEACAM21 FIZ1
GHDC LOC100152873 DLG3 ADAMTS7 GUCY1A2 CACNA2D2 NANOS2 CD274 BICDL2 UMOD GCHFR MIR29C LOC100524576 LGALS12 SLAMF9 LOC102157657 A0A286ZQC2_PIG GSDME LOC100512836 ITGB7 CLDN10 LOC110258217 PRSS57 TRIB3 CLDN8
ATOH1 ZNF35 BEX5 GPR87 ASB4 OR52H1 LOC100512181 SLC9A7 PRF1 S100A9 SERPINC1 LOC100517771 NEURL2 TLX1 IRX3 OLFML1 HTR1F MANSC4 STRC PDRG1 MIR99A RAPGEFL1 LOC100156995 MID2 TSPAN11
SERPINB8 SPACA5 KRT222 PLD4 LOC110259006 ADAMTS4 NDP TENM2 ssc-miR-30c-5p MAP7D2 STAMBPL1 KCNA7 I3LP47_PIG SLIT1 GALNT5 RAB7B COL27A1 MFAP2 KCNH8 PPP1R3G KRT72 RRP8 TRPC3 NTF3 A0A287A642_PIG
LYPD5 LOC110258900 SIX6 CBFA2T3 AMHR2 RUNDC3B CMYA5 CSKMT MIR1271 A0A287ARF8_PIG LOC100525053 GPKOW REXO1 NACAD F1SPW0_PIG MIR339-1 AWAT2 ADRA1D PPP1R1C CCKBR ENOX2 CXorf58 OSBPL5 ISG20 TBKBP1
SLC13A2 LOC100512873 LOC106510297 PADI2 RXFP2 HEPACAM IL20RA MYH15 F1SRM6_PIG ZNF784 GAD2 IL16 ATP1A3 GRIN2D FAS LRRTM4 C5AR2 A0A5G2Q838_PIG HOXB9 EXPH5 WDR49 PBDC1 LCN12 CHRNG PDE8B
VWC2L TMEM25 ALX1 MOXD1 CDH7 K7GM09_PIG SLITRK1 LOC100524022 MARCHF1 LOC100516454 SERTAD1 LOC100154959 LOC396700 HPS5 OTOA TEDDM1 ITK SERINC4 SSUH2 GJD2 GREM1 LOC100513011 DPF1 FMNL1 TESPA1
SEMA5B C11orf53 A0A287BDN8_PIG DOK7 SCN2B IRAG2 SLC1A1 SLC26A3 FAM20A CHST9 LCN10 AGMO HOXB1 CDHR3 DCHS2 LRRC7 STARD5 TM4SF18 CPN1 LOC100524679 UPK1B MUC2 SLC8A3 GABBR2 ssc-miR-545-3p
PAX4 LYPD3 PRDM6 CXorf21 TREX2 BAALC FUT2 BCAS1 PRXL2B DLX2 CKMT1A CNKSR2 NAT8 RAB25 OR10S1 LRRC2 MYO1A IL10 ETV7 CBLN4 AK5 RUNX1 PSMB11 CALML5 IL22RA1
SLC6A14 KLHL4 KCNT2 ZDHHC15 TMEM266 HLA-DOB TICAM1 SIPA1L2 ENDOV RAX SYPL2 TNFRSF4 DQX1 CSTF2 MMP1 IQSEC2 CAPN6 NPY4R LAMA3 ssc-miR-1839-5p GABRE COL4A5 C1QTNF7 POU1F1 RUFY4
ANKRD33 A0A287B0D9_PIG ANGPTL7 LOC100513390 ITM2A A0A5G2QSM7_PIG PCSK9 DEFB1 HEPHL1 CXorf38 PMEPA1 IL13RA2 CDH15 TSR2 PRICKLE3 MYB RSAD2 FANCB TRIM67 MIDEAS ARHGEF19 LOC100154782 SHOX2 FYB1 RTP1
F1RNR1_PIG MAGEB10 AQP6 SYN1 IBSP TRIM72 KIRREL3 CHML LOC100627702 SAMD14 LBX2 PADI3 COLEC11 SLC1A7 HDAC8 UBASH3A SPOCD1 PRR35 PSTPIP1 ESAM FSCN2 NLRX1 EVX1 STK32A EPN3
IRS4 SLC7A4 CCR10 LOC100153496 BATF3 NPSR1 SCN2A ERFL RIPPLY1 KYNU ssc-miR-17-5p FOXA3 FCMR KCTD11 LOC100511945 FES ADCK1 LOC100624226 AIPL1 GPA33 MAP9 STX1A TP53TG5 ADGRG7 ARSG
SLA-DOA MLLT3 CNR2 ATP2C2 SLC22A6 ZDHHC22 OR13C3 CD1.1 LBX1 A0A286ZRI9_PIG SH2D5 CD8B LOC110260678 SARDH SLC39A5 EN1 GPRC6A ALG12 UGT1A6 TFAP2A DRGX LOC106504191 COXFA4L2 CLDN25 LOC100515166
NEUROD4 GNG13 RND1 GNB3 IGF2BP3 TMEM86B GRIA4 PAMR1 TFF2 DPPA2 GXYLT2 TMEM132E KCNE4 FOXI1 SYTL4 HOXA3 VPREB1 KCNK6 GPR12 ATP10B HLX TFF3 SLC66A3 STC2 LOC100517285
EPYC MARCHF4 VXN NECAB1 NKX2-3 SHPK HCST ITIH1 CRACR2A LAGE3 ZNF671 CRABP2 OBP ZPLD1 PPFIA4 LOC100516036 FAM43A SACK1G EPHB4 OR1D5 MAP1A SLC32A1 NTRK1 MAMSTR LOC100525729
FMO3 MMP17 INPP5D KCNA3 F1SUI4_PIG CD300C PLET1 OBP2B HOXA10 TMEM229A CFB GSC DDN SNX20 TBX18 ARHGEF5 CHST13 CASP8 KRT84 CFAP73 CD38 SP110 SEC14L5 SLC6A4 NUDT11
STX11 MRAP2 BFSP2 BCO1 OR10Z1 GABRD XKR5 LOC100523076 ZNF804A MIR32 CLDN16 KIF26B CLTRN ECRG4 TMEM117 DSE SYT6 FNDC5 LRFN3 CBLN2 SPATA2L THEMIS TERT FGF9 GC
ACBD4 LY6H SLC25A15 ATP6V1B1 MATN1 KSR2 A0A287ANG8_PIG MIR103-1 A0A287ALR0_PIG FAM181B GPR153 MIR484 TMEM236 OR6P1 KRT35 ADGRF1 AIRE S100A16 B3GNT4 MYLK4 OR2K2 F1RYF6_PIG TAGLN3 GPR183 LOC100737988
PTK7 PCNX2 MIR551A A0A286ZS45_PIG FST RTP3 NLRP4 HS3ST2 I3LP88_PIG KCND1 LOC100518616 AVPR1B IL10RA LHFPL5 LOC100622415 BMERB1 SEMA4C OR4K17 BEST4 N4BP3 NEK8 F1SBB8_PIG CHRNA5 FBXO41 CCR9
TYW5 MTERF2 NYAP2 SLC16A11 CDH10 IL1RAPL1 LYPD1 NADSYN1 LRRC30 OC90 ITIH3 LOC100513800 GPX2 ARHGAP22 SLC7A10 SLC1A2 COL6A5 IL23R GDF2 F1SSN1_PIG ADGRA1 NKX6-1 GSDMD DNAJC6 COL19A1
TRPM8 MTNR1B LOC100517545 TAS1R3 PANX3 MEIS2 WDR45 GULO ZFYVE28 ZNF804B HTR1E LOC100511340 SPMI GJD4 OIT3 LOC110256581 EFNA4 WAP PXDC1 IL17REL FKRP PRSS53 MIR378-1 OR4E1 LOC100517524
NMUR2 IL17RB NPFFR1 KRT82 TRMT2B HBE1 ZNF81 NDST3 LOC100520117 HOXA9 MIR652 SERPIND1 C14H22orf15 DMTN HTR6 TMEM51 TNS4 STARD8 FGF20 FAM78B CEP250 HTR3A FGF6 LMX1A LOC100518622

Identifier: BTO:0001363
Parent terms: is a male reproductive gland; is a gonad; is a internal male genital organ
